Cell type: Hillock cell, Airway epithelium
Species: Homo sapiens
Database: CellMarker 2.0
Papers: Regulation of immune responses by the airway epithelial cell landscape. Nature reviews. Immunology 2021 (PMID 33442032)
Tissue: Airway epithelium
Condition: normal

Marker genes (2):
- KRT13 (keratin 13): review (PMID 33442032)
- KRT4 (keratin 4): review (PMID 33442032)
